# Corneal dystrophy-perceptive deafness syndrome

Organism: Homo sapiens
Source: Orphanet rare diseases and associated genes

Corneal dystrophy-perceptive deafness (CDPD) or Harboyan syndrome is a degenerative corneal disorder characterized by the association of congenital hereditary endothelial dystrophy (CHED) with progressive, postlingual sensorineural hearing loss.

Associated genes (1):
- SLC4A11 (solute carrier family 4 member 11): disease-causing germline mutation(s), PMID:17220209 PMID:18922146

Identifier: ORPHA:1490
Parent terms: is a Rare syndromic genetic deafness; is a Syndromic corneal dystrophy
